GO term: male genitalia development
Species: Sus scrofa
Database: Gene Ontology annotations
Description: The process whose specific outcome is the progression of the male genitalia over time, from its formation to the mature structure.
Identifier: GO:0030539
Synonyms: male genital development
Parent terms: is a genitalia development; is a reproductive system development; part of male sex differentiation
Aspect: biological process
Evidence codes: ISS sequence or structural similarity

Genes annotated directly (1):
- WT1 (WT1 transcription factor): involved in, ISS
